Transcription factor: SHOX2 (SHOX homeobox 2)
Species: Homo sapiens
Database: ChEA3 tissue library, endocrine glands
Content: genes co-expressed with the factor in samples of this tissue

Co-expressed genes (300):
ATAD2, DTL, ZNF367, SOCS4, HASPIN, RBL1, ZNF887P, RP4-814D15.1, NUP58, MCM7, C4orf46, MAGEA12, PVR, RBM24, RALGAPA1P1, YWHAG, E2F1, HACD2, GNG12, GPNMB, CDK2, MCM10, MAGEC2, CFHR3, CDC25A,
DYRK3, MTPN, EZH2, NCR3LG1, VMA21, CSAG1, ZBTB11, FAM111B, GPR3, RP11-272L13.4, HMGB1P14, RAB8B, AMD1, RP11-959I15.1, OR2L1P, KRT18P54, RP11-330M2.4, TFRC, MTND4P32, SUCLA2P2, AC073091.2, ONECUT2, AC004980.10, MAGEA1, HELLS,
RP11-1070B7.2, NCAPG2, RCOR1, ULBP3, IFRD1, TAF9, YES1, PAGE2, XRCC3, ZNF441, ODC1, DUTP2, TET1P1, NUP153, ZNF680P1, FANCB, MAGEA2B, HDGFL1, SGPP1, FERMT2, BAZ1B, PTGER2, RPL21P121, CTD-2561J22.2, PTGS2,
SET, PNP, MYH13, RRAGD, ARL5B, NUFIP2, RP11-30H9.1, ZNF35, VCX3A, ZNF625-ZNF20, KPNA4, LAMP2, ZNF695, THAP12P3, RP3-407E4.4, MKLN1, CDC6, WDR76, KIRREL1, PPM1AP1, RRN3, ZNF433, RHOQP1, SAR1A, WDR49,
CTD-2269E23.2, NEU1, CCNE2, WNT16, PAICSP1, MAGEA2, FANCA, RP11-225N10.3, CDC42, MTND5P26, CTBP2P8, RASAL2, YBX1, GAS2L3, SRPK2, CEND1, MMP16, TMEM38B, CD70, CTDSPL2, TICRR, LIN54, CYCS, RHEB, ERCC6L,
PVRIG2P, BATF3, ZNF878, RLF, OCLM, KIF24, M6PR, STRIP2, COX6A1P2, GCNT1P2, VGF, LCORL, CHD1, ZNF146, SLC19A2, CXADR, ZNF473, ZNF844, RPL23AP30, SEPTIN7P6, VCX3B, ELL, CKS1BP3, HIF1A, LBP,
RP11-753G20.2, PTBP3, MAGEA3, VDAC1P12, PLEKHF2, MAGEA9B, RAD17P2, ZNF627, SDCBP, TLCD3A, NAMPTP1, PEX13, SLC16A1, CRYZP1, HRK, PSMD8, RBM27, SLC39A14, ISL2, CDKN2A, RP11-235P11.1, NEMP1, CTD-2540L5.9, RP11-575G13.2, DDX20,
RP11-393I2.2, OTOGL, DONSON, INSYN2A, GAPVD1, PPP1R15A, RAD18, URB2, AC009022.1, C9orf153, EIF5A2, XRCC2, BAG4, RBM15, PDE12, TAF5, RP3-406C18.2, SLC6A8, DSCR4, CELF1, CTB-152G17.5, MDFIC, CTD-2114J12.1, USP1, MTATP6P19,
SLC25A1P5, B3GNT5, HES4, RPL7AP65, E2F3, CH507-236L23.2, CH507-338C24.2, ZNF398, OR2W6P, ZNF317, TUBA1B, DNA2, PLD6, CDCA4, EREG, ARL13B, H2BC12L, HEPACAM2, PLK4, CTD-2410N18.5, EGFL6, ZBTB34, GNAT3, MASTL, RBM48P1,
KRTAP19-1, MTCL3, TWSG1, PAGE5, H2AC15, RP11-272L13.2, ZNF443, HNRNPA1P29, ZNF700, MEX3D, PTAR1, HIGD2B, SEC61A2, RP11-757C15.4, POLR3D, CHAF1A, MAD2L2, H4C14, NPAT, HAPLN1, AK4, RP1-106C24.1, RP11-156P1.2, EIF4A2P2, TRPC4,
ARHGAP5, SCML1, CSAG4, CENPQ, PI4K2A, SERPINB2, GEM, H2BP1, DIAPH3, RP11-673E1.3, HOXA11, RP11-406H23.5, HAUS2, PCSK1, DZIP1L, MOB1A, ATAD5, ORC1, ZFYVE1, LRRC66, RP11-173G21.1, RP11-39C10.1, RPSAP13, TMPRSS15, FRAT2,
TUBB2A, KYAT1, ATP6V1B2, RP11-109N23.5, PRL, TRIM9, NDUFB8P1, CBL, CDH24, RP11-1070B7.3, EPHA5, ZNF44, ZNF804A, KCTD4, CTC-429C10.7, MFAP3, CEP152, GLA, ADAM20, CABLES2, H2BC17, C2orf66, ARRDC4, RP11-114M5.1, TYW1B
